Organism: Homo sapiens
Source: Harmonizome dataset HMDB Metabolites of Enzymes
Set type: metabolite
Association: protein-metabolite associations by manual literature curation
Measurement: association by literature curation

Genes (34):
- APOB (apolipoprotein B)
- APOA5 (apolipoprotein A5)
- PNLIP (pancreatic lipase)
- LIPF (lipase F, gastric type)
- CD36 (CD36 molecule (CD36 blood group))
- LIPC (lipase C, hepatic type)
- SLC27A1 (solute carrier family 27 member 1)
- PNLIPRP2 (pancreatic lipase related protein 2 (gene/pseudogene))
- APOA4 (apolipoprotein A4)
- CPT2 (carnitine palmitoyltransferase 2)
- P4HB (prolyl 4-hydroxylase subunit beta)
- MOGAT1 (monoacylglycerol O-acyltransferase 1)
- LIPA (lipase A, lysosomal acid type)
- CPT1B (carnitine palmitoyltransferase 1B)
- CPT1A (carnitine palmitoyltransferase 1A)
- PNPLA4 (patatin like domain 4, phospholipase and triacylglycerol lipase)
- MGLL (monoglyceride lipase)
- PNLIPRP1 (pancreatic lipase related protein 1)
- APOE (apolipoprotein E)
- MTTP (microsomal triglyceride transfer protein)
- LPL (lipoprotein lipase)
- CETP (cholesteryl ester transfer protein)
- APOA1 (apolipoprotein A1)
- APOC3 (apolipoprotein C3)
- LIPG (lipase G, endothelial type)
- DGAT2 (diacylglycerol O-acyltransferase 2)
- PNPLA3 (patatin like domain 3, 1-acylglycerol-3-phosphate O-acyltransferase)
- LIPE (lipase E, hormone sensitive type)
- MOGAT2 (monoacylglycerol O-acyltransferase 2)
- CES1 (carboxylesterase 1)
- DGAT1 (diacylglycerol O-acyltransferase 1)
- CEL (carboxyl ester lipase)
- MOGAT3 (monoacylglycerol O-acyltransferase 3)
- PLB1 (phospholipase B1)

Gene set: TG(18:1(11Z)/18:3(6Z,9Z,12Z)/18:1(11Z))
Link: http://www.hmdb.ca/metabolites/HMDB49408
